Organism: Drosophila melanogaster
Source: GTRD 18.06
Method: at least one ChIP-seq meta-cluster of the factor in the promoter, -1000 to +100 bp from the transcription start site

Bound genes (184):
DUBAI, CG42598, RpS28b, Afti, Obp99b, rdgC, Lon, CG4820, asRNA:CR45928, tzn, CG43658, Uhg4, Boot, CG9147, CG5611, Ripalpha, Pex11ab, Ugalt, gus, MFS10, RpL38, CG5757, CG3104, PIG-F, CG8079,
RpS27, RNASEK, CG33170, Dus2, CG8132, mir-4981, Maf1, CG13921, snoRNA:Psi28S-2949, tank, RpL7, CG5098, CenG1A, CG6345, snoRNA:Me28S-A2113, Chchd2, Nup37, mtSSB, CG13501, CG33169, lncRNA:CR42794, org-1, CG14100, Alg3, magu,
CG3552, Ptpmeg2, PNPase, CIA30, Vha16-5, sp3, RpL28, Hsp83, CG11247, Fbxl4, fok, RpS10b, snoRNA:Psi28S-3327a, Ip259, eIF1, Hmt4-20, RabGGTa, CG13896, CG1275, Reps, snoRNA:Or-CD11a, CG6785, asRNA:CR43425, Gs2, lncRNA:CR44966,
Trmt6, CG13531, RpS4, lncRNA:CR43256, RpS15Aa, Ssl1, CG8320, CG15747, lncRNA:CR45643, Art3, Mtl, l(1)G0320, SkpA, CG2201, Chro, asRNA:CR44512, ph-p, anne, GstE13, Toll-7, CG3253, Kank, larp, CG6966, ATPsynE,
RpL23, Ugt50B3, PlexB, eIF2Bbeta, Nelf-E, lncRNA:CR43148, CG12929, yps, RpL24, spn-B, RasGAP1, snoRNA:Or-CD11c, bark, l(2)gd1, snoRNA:U49:66Db, RpS21, px, RpL31, eIF6, Ent2, CG14762, Nacalpha, CG7737, RpL22, RpS5a,
mRpS10, Rack1, Mad, Setd3, Rme-8, RpS27A, Pi3K21B, CG5535, RpS25, mars, CG4586, Mnat9, snoRNA:U49:66Da, mRpS23, CG7601, snoRNA:Me28S-A982a, CG1635, snoRNA:Or-aca5, CG18081, CHMP2B, mts, Polr2H, RpL30, Elp5, bcd,
Gyf, Regnase-1, CG12194, CG17544, lace, mRpL41, Fbw5, CG3437, Tmem18, Smg5, RpL14, CG7841, snoRNA:Or-CD11b, Tcs5, CG14965, Z600, lncRNA:CR31840, InR, lncRNA:CR44440, E23, RpL34b, CBP, TRAM, Gprk2, CG1792,
lncRNA:CR44810, CG4049, cpo, CG3698, snoRNA:Me28S-G3255a, CG12299, nebu, moody, p120ctn

Factor: CG8089 (uncharacterized protein)
